Organism: Mus musculus
Source: Rat Genome Database disease ontology annotations
Evidence codes: IAGP association of genotype and phenotype; ISO sequence orthology

Genes annotated directly (6):
- Slc12a1 (solute carrier family 12, member 1): ISO from ClinVar PMID:25741868
- Stk11 (serine/threonine kinase 11): ISO from ClinVar PMID:25186627; ISO from ClinVar PMID:25741868
- Bmpr1a (bone morphogenetic protein receptor, type 1A): IAGP from MouseDO; ISO from CTD; ISO from OMIM; 2 more
- Smad4 (SMAD family member 4): IAGP from MouseDO; ISO from CTD; ISO from OMIM; 4 more
- Eng (endoglin): ISO from ClinVar PMID:28492532
- Glud1 (glutamate dehydrogenase 1): ISO from ClinVar PMID:16287957

Disease: juvenile polyposis syndrome
A gastrointestinal system disease that is characterized by predisposition to hamartomatous benign polyps in the gastrointestinal tract, specifically in the stomach, small intestine, colon, and rectum.
Identifier: DOID:0050787
Synonyms: BMPR1A-related juvenile polyposis; familial polyposis of entire gastrointestinal tract; GENERALIZED JUVENILE POLYPOSIS/JUVENILE POLYPOSIS COLI; JIP; JPS; juvenile intestinal polyposis
Parent terms: is a autosomal dominant disease; is a Cronkhite-Canada syndrome; is a Hereditary Neoplastic Syndromes
Child terms with annotated genes: juvenile polyposis-hereditary hemorrhagic telangiectasia syndrome (1)
